Organism: Homo sapiens
Source: Harmonizome dataset HMDB Metabolites of Enzymes
Set type: metabolite
Association: protein-metabolite associations by manual literature curation
Measurement: association by literature curation

Genes (34):
APOA1, APOA4, APOA5, APOB, APOC3, APOE, CD36, CEL, CES1, CETP, CPT1A, CPT1B, CPT2, DGAT1, DGAT2, LIPA, LIPC, LIPE, LIPF, LIPG, LPL, MGLL, MOGAT1, MOGAT2, MOGAT3,
MTTP, P4HB, PLB1, PNLIP, PNLIPRP1, PNLIPRP2, PNPLA3, PNPLA4, SLC27A1

Set: TG(20:3n6/16:1(9Z)/22:4(7Z,10Z,13Z,16Z))
Link: http://www.hmdb.ca/metabolites/HMDB53752
